Organism: Homo sapiens
Source: Harmonizome dataset DisGeNET Gene-Disease Associations
Set type: disease
Association: gene-disease associations curated from genetic association studies
Measurement: genetic association by data aggregation from genome-wide association and other genetic association studies

Genes (17):
ACKR1, APOE, CTSA, CTTNBP2, CXCL17, GABPA, GEN1, GZMB, IFI16, IFNB1, IFNG, IFNL3, IFNL4, ITIH4, NFE2L2, PI3, THBS1

Gene list: Genital Herpes
A herpes simplex that results_in infection located_in genital system, or located_in rectum, has_material_basis_in Human herpesvirus 1 or has_material_basis_in Human herpesvirus 2, which is transmitted_by sexual contact. The infection has_symptom sores, has_symptom fever, and has_symptom swollen glands. (Human Disease Ontology, DOID_8704)
Link: https://www.disgenet.org/browser/0/1/0/C0019342
